IME2
Saccharomyces cerevisiae, YeastEnrichr library PPI Hubs BioGRID 2018

Set type: interaction partners of the named gene

Genes (96):
PRM10 INH1 YDR034C-C YAP6 SEC2 TEF2 CDC5 SKG1 SPT16 ATP14 SIC1 BDF2 CDC13 DMA2 ORC5 YMC1 RIM4 ACM1 SLA1 YPL150W SAS10 RPS24B SIS1 SHE3 CRZ1
MCM5 ORC1 RNH70 MSK1 RRP5 MCM7 BUD27 ASK10 MCM6 CMR3 ORC2 IME2 HEK2 HDA2 CCT2 AIM3 VHS2 CWC25 ISA2 SRO7 RFA2 RGC1 ORC3 CCW22 LFT1
RSA3 ORC6 MCM2 YML045W-A TAH11 IST2 MLF3 CDC6 MST27 NDT80 MUB1 NDJ1 YGR130C ALA1 FCY21 IME1 UBP10 GUS1 KOG1 HFI1 TCP1 LST8 VID30 ORC4 MCM4
PTC1 ISW1 YNL284C-A UGA4 KKQ8 YKU70 PAH1 PHO13 UBC5 TGL1 YGR126W DFM1 SUM1 CDH1 GPA2 PFK1 FRT2 ABP140 NBP1 SRP101 MCM3
